corpus allatum
Drosophila melanogaster, Alliance of Genome Resources curated wild-type expression

Neuroendocrine structure that forms part of the ring gland. In the embryo and larva it is found dorsal the aorta, anterior to the brain (Dai and Gilbert, 1991; de Velasco et al., 2004, Nassel and Zandawala, 2020). It migrates posteriorly during metamorphosis (Dai and Gilbert, 1991) and in the adult it is found posterior to the brain, dorsal to the corpus cardiacum (Nassel and Zandawala, 2020). It produces juvenile hormone (Dai and Gilbert, 1991; Hartenstein, 1993; Nassel and Zandawala, 2020).

Identifier: FBbt:00005800
Synonyms: CA
Parent terms: is a neurohemal organ; part of retrocerebral complex
Child terms with annotated genes: embryonic/larval corpus allatum (40); adult corpus allatum (7)

Genes expressed here (20):
- retn (retained): (embryonic stage 16, immunohistochemistry) PMID:12141428; (embryonic stage 15, immunohistochemistry) PMID:12141428
- InR (Insulin-like receptor): (adult stage, immunohistochemistry) PMID:16187303
- CG10527 (uncharacterized protein): (third instar larval stage, immunohistochemistry) PMID:18242777
- Fas2 (Fasciclin 2): (embryonic stage 15, immunohistochemistry) PMID:15385159; (embryonic stage 16, immunohistochemistry) PMID:15385159; 1 more
- Lsd-1 (Lipid storage droplet-1): (embryonic stage 15, transcript expression) PMID:21035762; (embryonic stage 16, transcript expression) PMID:21035762; 1 more
- bond (james bond): (embryonic stage, RNA in situ) PMID:18804373
- spen (split ends): (wandering third instar larval stage, in situ reporter)
- Cyp6t3 (Cytochrome P450 6t3): (third instar larval stage, RNA in situ) PMID:21980261
- eIF4EHP (eukaryotic translation initiation factor 4E homologous protein): (third instar larval stage, immunohistochemistry) PMID:26721418
- rdog (red dog mine): (wandering third instar larval stage, in situ reporter)
- CG12814 (uncharacterized protein): (wandering third instar larval stage, in situ reporter)
- ITP (Ion transport peptide): (larval stage, immunohistochemistry) PMID:18418898
- drd (drop dead): (adult stage, RNA in situ) PMID:12914675
- Bacc (Bacchus): (wandering third instar larval stage, in situ reporter)
- INPP5E (Inositol polyphosphate 5-phosphatase E): (wandering third instar larval stage, in situ reporter)
- Hr51 (Hormone receptor 51): (wandering third instar larval stage, in situ reporter)
- ex (expanded): (larval stage, in situ reporter) PMID:9584098
- Plc21C (Phospholipase C at 21C): (wandering third instar larval stage, in situ reporter)
- jhamt (juvenile hormone acid methyltransferase): (wandering third instar larval stage, in situ reporter) PMID:25774983; (wandering third instar larval stage, immunohistochemistry) PMID:25774983; 1 more
- Atf3 (Activating transcription factor 3): (wandering third instar larval stage, in situ reporter) PMID:22851689

Further genes annotated to more specific terms (39):
Ac76E, Atet, Cam, CG11723, CG13186, CG18473, CG5532, CG8888, Cyp6g2, Cyt-b5, Dop1R1, Dop2R, Drat, fus, gce, Gprk2, GrlHz, Hmgcr, Ipp, jdp, Ldsdh1, Met, milt, MSBP, Pbgs,
phtm, Pkg21D, Prx2, Rbp6, Reg-5, SCaMC, Sdc, SREBP, Sur, svp, Tep2, tok, Treh, vkg
